Organism: Homo sapiens
Source: MSigDB 2026.2.Hs, GO molecular function

Members (5):
DHODH, SDHA, SDHB, SDHC, SDHD

Gene list: GOMF_OXIDOREDUCTASE_ACTIVITY_ACTING_ON_THE_CH_CH_GROUP_OF_DONORS_QUINONE_OR_RELATED_COMPOUND_AS_ACCEPTOR
oxidoreductase activity, acting on the CH-CH group of donors, quinone or related compound as acceptor
Exact source: GO:0016635
